EGFR (epidermal growth factor receptor)
Homo sapiens, KEA3, PIPs library

Content: binding partners predicted by PIPs

Interacting proteins (128):
- RASA1 (RAS p21 protein activator 1)
- RET (ret proto-oncogene)
- YLPM1 (YLP motif containing 1)
- PIK3R2 (phosphoinositide-3-kinase regulatory subunit 2)
- HGS (hepatocyte growth factor-regulated tyrosine kinase substrate)
- IQGAP1 (IQ motif containing GTPase activating protein 1)
- CSF1R (colony stimulating factor 1 receptor)
- SERPINA6 (serpin family A member 6)
- STAT3 (signal transducer and activator of transcription 3)
- WAS (WASP actin nucleation promoting factor)
- BMX (BMX non-receptor tyrosine kinase)
- SERPINA3 (serpin family A member 3)
- VASP (vasodilator stimulated phosphoprotein)
- HCLS1 (hematopoietic cell-specific Lyn substrate 1)
- HYAL2 (hyaluronidase 2)
- STAM2 (signal transducing adaptor molecule 2)
- HSP90AA1 (heat shock protein 90 alpha family class A member 1)
- STK39 (serine/threonine kinase 39)
- PTPN2 (protein tyrosine phosphatase non-receptor type 2)
- THOP1 (thimet oligopeptidase 1)
- PTK6 (protein tyrosine kinase 6)
- PRKCQ (protein kinase C theta)
- HCK (HCK proto-oncogene, Src family tyrosine kinase)
- MET (MET proto-oncogene, receptor tyrosine kinase)
- NCK1 (NCK adaptor protein 1)
- ASGR2 (asialoglycoprotein receptor 2)
- ITPKA (inositol-trisphosphate 3-kinase A)
- CBLB (Cbl proto-oncogene B)
- ERBB4 (erb-b2 receptor tyrosine kinase 4)
- JAG2 (jagged canonical Notch ligand 2)
- STAT5A (signal transducer and activator of transcription 5A)
- GRIN1 (glutamate ionotropic receptor NMDA type subunit 1)
- LCK (LCK proto-oncogene, Src family tyrosine kinase)
- PRKCZ (protein kinase C zeta)
- HSP90B1 (heat shock protein 90 beta family member 1)
- KIT (KIT proto-oncogene, receptor tyrosine kinase)
- GRIA3 (glutamate ionotropic receptor AMPA type subunit 3)
- PTK2B (protein tyrosine kinase 2 beta)
- LYN (LYN proto-oncogene, Src family tyrosine kinase)
- SYK (spleen associated tyrosine kinase)
- GRB7 (growth factor receptor bound protein 7)
- ACTG1 (actin gamma 1)
- NF2 (NF2, moesin-ezrin-radixin like (MERLIN) tumor suppressor)
- TGFA (transforming growth factor alpha)
- TESK1 (testis associated actin remodelling kinase 1)
- IL6ST (interleukin 6 cytokine family signal transducer)
- IL31RA (interleukin 31 receptor A)
- SHC3 (SHC adaptor protein 3)
- IGFBP7 (insulin like growth factor binding protein 7)
- GNA12 (G protein subunit alpha 12)
- SERPINF2 (serpin family F member 2)
- FYN (FYN proto-oncogene, Src family tyrosine kinase)
- LCP2 (lymphocyte cytosolic protein 2)
- TSPAN9 (tetraspanin 9)
- ABL1 (ABL proto-oncogene 1, non-receptor tyrosine kinase)
- ZAP70 (zeta chain of T cell receptor associated protein kinase 70)
- PTK2 (protein tyrosine kinase 2)
- GHR (growth hormone receptor)
- CAV1 (caveolin 1)
- CBL (Cbl proto-oncogene)
- EFNA5 (ephrin A5)
- TYK2 (tyrosine kinase 2)
- STAT5B (signal transducer and activator of transcription 5B)
- SIGLEC6 (sialic acid binding Ig like lectin 6)
- SOS1 (SOS Ras/Rac guanine nucleotide exchange factor 1)
- CD37 (CD37 molecule)
- CAMKK1 (calcium/calmodulin dependent protein kinase kinase 1)
- ITGB4 (integrin subunit beta 4)
- CAPN2 (calpain 2)
- ATP2A3 (ATPase sarcoplasmic/endoplasmic reticulum Ca2+ transporting 3)
- BLNK (B cell linker)
- NCK2 (NCK adaptor protein 2)
- EPOR (erythropoietin receptor)
- PDGFRA (platelet derived growth factor receptor alpha)
- AXL (AXL receptor tyrosine kinase)
- EFNA1 (ephrin A1)
- BTC (betacellulin)
- RAB40B (RAB40B, member RAS oncogene family)
- ERBB2 (erb-b2 receptor tyrosine kinase 2)
- CELSR1 (cadherin EGF LAG seven-pass G-type receptor 1)
- STAT1 (signal transducer and activator of transcription 1)
- GRAP (GRB2 related adaptor protein)
- DPP8 (dipeptidyl peptidase 8)
- STAM (signal transducing adaptor molecule)
- ILK (integrin linked kinase)
- TEC (tec protein tyrosine kinase)
- PRKCI (protein kinase C iota)
- IKBKB (inhibitor of nuclear factor kappa B kinase subunit beta)
- IGF1R (insulin like growth factor 1 receptor)
- INSL3 (insulin like 3)
- ERBB3 (erb-b2 receptor tyrosine kinase 3)
- PRKCG (protein kinase C gamma)
- SRC (SRC proto-oncogene, non-receptor tyrosine kinase)
- WIPF1 (WAS/WASL interacting protein family member 1)
- CSH2 (chorionic somatomammotropin hormone 2)
- EFNA3 (ephrin A3)
- YWHAB (tyrosine 3-monooxygenase/tryptophan 5-monooxygenase activation protein beta)
- GSK3A (glycogen synthase kinase 3 alpha)
- ALK (ALK receptor tyrosine kinase)
- GNAT1 (G protein subunit alpha transducin 1)
- SH3KBP1 (SH3 domain containing kinase binding protein 1)
- ICAM3 (intercellular adhesion molecule 3)
- BCAN (brevican)
- KLK6 (kallikrein related peptidase 6)
- GRB2 (growth factor receptor bound protein 2)
- ANXA2 (annexin A2)
- GRIN2A (glutamate ionotropic receptor NMDA type subunit 2A)
- DOK1 (docking protein 1)
- ESR1 (estrogen receptor 1)
- HLA-A (major histocompatibility complex, class I, A)
- INSR (insulin receptor)
- EFNA2 (ephrin A2)
- COL5A1 (collagen type V alpha 1 chain)
- WASL (WASP like actin nucleation promoting factor)
- MT2A (metallothionein 2A)
- CRKL (CRK like proto-oncogene, adaptor protein)
- DLG1 (discs large MAGUK scaffold protein 1)
- MAPK3 (mitogen-activated protein kinase 3)
- EGF (epidermal growth factor)
- KDR (kinase insert domain receptor)
- KHDRBS1 (KH RNA binding domain containing, signal transduction associated 1)
- JAK1 (Janus kinase 1)
- SHC2 (SHC adaptor protein 2)
- PDGFRB (platelet derived growth factor receptor beta)
- TRPV2 (transient receptor potential cation channel subfamily V member 2)
- JUP (junction plakoglobin)
- JAK2 (Janus kinase 2)
- CD82 (CD82 molecule)
